PDP2
Homo sapiens, miEAA, miRTarBase mature

microRNAs (111):
hsa-let-7a-5p, hsa-let-7b-5p, hsa-let-7c-5p, hsa-let-7d-5p, hsa-let-7e-5p, hsa-let-7f-5p, hsa-let-7g-5p, hsa-let-7i-5p, hsa-miR-106a-3p, hsa-miR-122-5p, hsa-miR-1252-5p, hsa-miR-1257, hsa-miR-1282, hsa-miR-1304-3p, hsa-miR-130a-3p, hsa-miR-130b-3p, hsa-miR-134-3p, hsa-miR-147a, hsa-miR-1827, hsa-miR-183-5p, hsa-miR-1909-3p, hsa-miR-1914-3p, hsa-miR-202-3p, hsa-miR-2115-3p, hsa-miR-214-5p,
hsa-miR-216a-5p, hsa-miR-2467-3p, hsa-miR-301a-3p, hsa-miR-301b-3p, hsa-miR-3065-5p, hsa-miR-3135b, hsa-miR-3154, hsa-miR-3184-5p, hsa-miR-3190-3p, hsa-miR-33a-3p, hsa-miR-34a-3p, hsa-miR-3529-3p, hsa-miR-3613-3p, hsa-miR-3652, hsa-miR-3664-5p, hsa-miR-3666, hsa-miR-3688-5p, hsa-miR-371a-5p, hsa-miR-371b-5p, hsa-miR-372-5p, hsa-miR-373-5p, hsa-miR-3911, hsa-miR-3927-3p, hsa-miR-3929, hsa-miR-423-5p,
hsa-miR-4257, hsa-miR-4291, hsa-miR-4295, hsa-miR-4310, hsa-miR-4423-5p, hsa-miR-4430, hsa-miR-4458, hsa-miR-4476, hsa-miR-4478, hsa-miR-4500, hsa-miR-4533, hsa-miR-454-3p, hsa-miR-4649-3p, hsa-miR-4650-3p, hsa-miR-4714-5p, hsa-miR-4722-5p, hsa-miR-4760-3p, hsa-miR-485-5p, hsa-miR-504-3p, hsa-miR-514a-5p, hsa-miR-5194, hsa-miR-5197-5p, hsa-miR-541-5p, hsa-miR-5690, hsa-miR-5707,
hsa-miR-6132, hsa-miR-616-5p, hsa-miR-644a, hsa-miR-6501-5p, hsa-miR-6514-3p, hsa-miR-665, hsa-miR-6715b-3p, hsa-miR-6722-3p, hsa-miR-6734-5p, hsa-miR-6736-3p, hsa-miR-6738-5p, hsa-miR-6746-5p, hsa-miR-6771-5p, hsa-miR-6787-3p, hsa-miR-6807-5p, hsa-miR-6808-5p, hsa-miR-6811-3p, hsa-miR-6818-3p, hsa-miR-6818-5p, hsa-miR-6831-5p, hsa-miR-6833-5p, hsa-miR-6836-5p, hsa-miR-6876-5p, hsa-miR-6884-5p, hsa-miR-6893-5p,
hsa-miR-6894-5p, hsa-miR-7114-5p, hsa-miR-7157-5p, hsa-miR-7160-5p, hsa-miR-744-3p, hsa-miR-764, hsa-miR-7977, hsa-miR-8055, hsa-miR-891a-3p, hsa-miR-940, hsa-miR-98-5p
